Disease: Burn-McKeown syndrome
Species: Saccharomyces cerevisiae S288C
Database: Alliance of Genome Resources disease annotations
Description: A syndrome that is characterized by bilateral choanal atresia, cranio-facial dysmorphism, hearing loss, heart abnormalities, and short stature.
Identifier: DOID:0080695
Synonyms: bilateral choanal atresia, cardiac defects, deafness, and dysmorphic appearance; BMKS; choanal atresia - deafness - cardiac defects - dysmorphism syndrome; CHOANAL ATRESIA-HEARING LOSS-CARDIAC DEFECTS-CRANIOFACIAL DYSMORPHISM SYNDROME; TXNL4A-RELATED CONDITION
Parent terms: is a syndrome; is a Oculootofacial Dysplasia; is a Facies; is a Deafness; is a choanal atresia
Evidence codes: IEA electronic annotation; IMP mutant phenotype; ISS sequence or structural similarity

Associated genes (1):
- DIB1 (U4/U6-U5 snRNP complex subunit DIB1): implicated, IMP PMID:25434003; ISS based on TXNL4A (Hsa) PMID:25434003 | implicated via orthology, IEA based on TXNL4A (Hsa)
